cellular response to wortmannin
Rattus norvegicus, Gene Ontology annotations

Any process that results in a change in state or activity of a cell (in terms of movement, secretion, enzyme production, gene expression, etc.) as a result of a wortmannin stimulus.

Identifier: GO:1904568
Synonyms: cellular response to wartmannin
Parent terms: is a cellular response to ketone; is a response to wortmannin
Aspect: biological process
Evidence codes: IDA direct assay; IEP expression pattern

Genes annotated directly (7):
- Cdc5l (cell division cycle 5-like): involved in, IDA PMID:20629186
- Ckb (creatine kinase B): involved in, IEP PMID:17272396
- Esr1 (estrogen receptor 1): involved in, IEP PMID:17272396
- Hif1a (hypoxia inducible factor 1 subunit alpha): involved in, IEP PMID:17272396
- Pgr (progesterone receptor): involved in, IEP PMID:17272396
- Sp1 (Sp1 transcription factor): involved in, IEP PMID:17272396
- Vegfa (vascular endothelial growth factor A): involved in, IEP PMID:17272396
